# Axenfeld-Rieger Syndrome, Type 1

Organism: Homo sapiens
Source: DisGeNET, curated associations
Class: Disease or Syndrome

Associated genes (4):
- PITX2 (paired like homeodomain 2): score 0.91; CTD, GENOMICS_ENGLAND, UNIPROT; 10 papers
- COL4A1 (collagen type IV alpha 1 chain): score 0.30; CTD; 2 papers
- FOXC1 (forkhead box C1): score 0.30; CTD; 1 papers
- PAX6 (paired box 6): score 0.30; CTD; 1 papers

UMLS: C3714873
